hsa-miR-512-3p
Homo sapiens, DIANA-TarBase v9

Targets supported by HITS-CLIP (290):
AADAT, ABCB7, ABCG1, AC005726.1, ACLY, ADIPOR1, ADSS2, AFF2, AFF3, AFTPH, AKAP11, ANKRD13C, ANKRD33B, AP1M1, AP2B1, APEX1, ARHGEF12, ARPC3, ARPP19, ARPP21, ASH1L, ATP1A1, ATP6V0A1, ATP8A2, ATP8B4,
ATXN7L3B, BACH1, BACH2, BAZ2B, BCR, BLOC1S5-TXNDC5, BTAF1, BTBD9, C18orf32, CACNA2D1, CACUL1, CADM2, CAND1, CCDC47, CCDC88A, CCNB1, CDC50A, CELSR1, CEP85, CHD9, CHDH, CHRM3, CHST15, CLCN4, CLSTN1,
CNNM4, CNOT1, COPB1, COPG2, COPS8, COPZ2, COX10, CPS1, CRIM1, CSTF2T, CYB5B, CYBRD1, CYFIP2, DAAM1, DAG1, DBF4, DDX1, DENND5B, DHX15, DHX35, DHX36, DISP3, DPY19L3, DSEL, DTD1,
DYNC1LI2, DYRK1B, ECT2, EEA1, EEF1A2, EIF2AK1, EIF4G2, EML1, EN2, ENSG00000284776, ENSG00000285827, ENSG00000288698, EP400, ETV1, EYA4, FAM120C, FBN2, FKBP5, FNDC3B, FOXG1, FUT9, GATAD2A, GDAP2, GRN, GTF2A2,
HEG1, HIPK3, HIVEP3, HNRNPUL2, HNRNPUL2-BSCL2, HOMER1, HSPH1, IPO5, IPO9, ISG20L2, ITM2B, ITPR1, KALRN, KCTD20, KIAA1549, KIF11, KIF20A, KIF2A, KIF3A, KLHL2, KLHL42, KLHL7, KMT2A, LAMC1, LARP4,
LATS2, LDB1, LRFN1, LRRC28, MAN1A2, MAN2A1, MAP1B, MAP4K3, MARCHF6, MARF1, MBD5, MBNL3, MCUB, MDFIC, METTL14, MITF, MLLT6, MMP16, MMP24, MN1, MRE11, MRTFB, MSANTD3-TMEFF1, MT-ND5, MTHFD2,
MTMR14, MYB, MYCN, NBAS, NBEA, NCAM1, NEDD9, NELL2, NEO1, NFATC3, NIPBL, NIPSNAP2, NME2, NR4A1, NR4A3, NRXN3, NSMCE1, NUP155, NUP98, NWD2, NXN, OBI1, OXCT1, PALS2, PAM,
PAPOLA, PCGF3, PDCD10, PELP1, PGAM4, PGAP1, PGRMC2, PHKB, PIEZO2, PLK2, PLXNA2, PNRC2, POLR2B, POMK, PPP2R3B, PRKACB, PRRG1, PSD2, PSMA4, PTPN13, R3HDM1, RAB5C, RALGPS2, RAPGEF2, RARG,
RBM33, RCOR1, RIF1, RINT1, RNF145, RO60, RPL10A, RPL4, RPS8, SESN3, SFMBT1, SGMS1, SH2D3C, SIK3, SLC16A1, SLC71A2, SMARCB1, SNX17, SOBP, SPAG5, SPAST, SRCIN1, SRPK1, ST7, ST8SIA2,
STAG1, STK38L, STXBP1, SUPT7L, SYNE1, SYNGAP1, SYT1, SYT16, TAOK1, TCF3, TCF4, TKT, TLL1, TMA16, TMED10, TMEFF1, TMEM33, TMTC3, TNKS2, TNR, TP53BP1, TP53INP1, TRABD, TRHDE, TRIM2,
TRIM39, TRIM39-RPP21, TRIP4, TSHZ2, TTC28, TTC3, TXNDC5, TXNL1, UBA2, UBL3, UBN1, UBQLN1, UBQLN2, UBXN7, USP13, USP15, USP3, USP47, VAMP2, VANGL1, VPS26A, WDR13, WDR70, WNK1, XPO7,
XRN2, YAP1, YPEL5, ZBTB34, ZBTB41, ZFAND5, ZFP36L2, ZFYVE9, ZMYM2, ZNF148, ZNF277, ZNF335, ZNF462, ZNF532, ZNF706

Targets supported by HITS-CLIP, PAR-CLIP (69):
ANK2, ANLN, ARID4B, ATOSB, ATRN, BCL2L11, BHLHE40, BTBD7, BTG1, CCND1, CDK6, CEP350, CNOT7, COPS2, COX6A1, CPEB4, CYB5R3, DDX5, DDX6, DST, DYNC1H1, DYRK1A, GATAD2B, GBF1, GORASP2,
GPR107, HUWE1, IARS2, IGF2BP3, LARP1, LMNB1, MRM3, MTMR4, NBEAL2, NCKAP1, NFIB, NME1-NME2, ORMDL2, PACS1, PCNX1, PHC2, PITX1, PLCG1, PLS3, PLXNA1, POLE3, PRRC2C, PTPRF, PUF60, RAP1A,
RNF213, RNF44, RPRD2, RPS6KA3, SF3B1, SKI, SLC35A4, SLC38A2, SMARCC1, SON, SRRM2, TFRC, TGFBR1, TSC22D2, TXNRD1, UGCG, VCP, VEGFA, VEZF1

Targets supported by PAR-CLIP (955):
ABHD5, ABHD8, ABI3BP, ABL1, ABRAXAS2, ABTB2, ACP7, ACSF2, ACTB, ACTG1, ACTN1, ACTN4, ADAM9, ADAR, ADGRE5, ADGRL1, ADGRL2, ADNP, AEBP2, AFAP1, AGFG1, AGO2, AHCY, AHCYL1, AHR,
AHSA1, AKAP1, AL590132.1, ALAS1, AMMECR1L, AMOTL1, AMOTL2, ANKRD11, ANKRD40, ANKRD52, ANXA2, ANXA7, AP1G1, AP2A1, APC, APEX2, APH1A, APOBEC3B, APP, ARAP3, ARCN1, ARHGAP29, ARHGDIA, ARHGEF11, ARHGEF5,
ARID5B, ARIH1, ARL2, ARL2BP, ARL8B, ASAP1, ASAP2, ASXL2, ATG9A, ATL2, ATL3, ATN1, ATP2A2, ATP6V0B, ATP6V0D1, ATP6V1B2, ATP6V1C1, AURKB, AVL9, AXIN1, AXL, B4GALT5, B4GALT6, BAG1, BAG6,
BAZ1A, BAZ1B, BBS10, BCAP31, BCAT2, BECN1, BKGD, BLTP2, BMPR2, BOK, BRD4, BRPF3, BTBD1, BTNL9, C11orf58, C12orf76, C1QBP, C1QL3, C5orf22, C6orf62, C7orf25, CADM4, CALD1, CALR, CAMK2N1,
CANX, CAP2, CAPNS1, CASP4, CAV1, CBL, CBLL1, CBX3, CCDC6, CCDC85C, CCN1, CCNB1IP1, CCND2, CCNE1, CCNT1, CCNY, CCNYL1, CCT4, CCT7, CD2BP2, CD44, CD81, CDC25B, CDC42, CDC42EP1,
CDC42EP3, CDCP1, CDK1, CDK12, CDK19, CDK2AP2, CDK4, CDKN1B, CDS1, CDT1, CENPB, CENPE, CEP104, CEP250, CEP295, CETN3, CHCHD10, CHD3, CHD4, CHD8, CHMP4B, CHORDC1, CHPF, CIAPIN1, CIB1,
CIZ1, CKAP5, CLDN1, CLINT1, CLNS1A, CLOCK, CLPB, CLTA, CLTC, CLUH, CMPK1, CMTM3, CNIH1, CNN2, CNOT4, CNOT6, COL1A1, COPS3, COX5B, CPSF1, CRAT, CREB1, CREB5, CREBBP, CRTC2,
CSDE1, CSGALNACT2, CSNK1G2, CSNK2A2, CTC1, CTNNB1, CTSA, CTSC, CUEDC1, CXCL1, CYTH3, DAPK1, DBN1, DCAF7, DCHS1, DCTN1, DCTN4, DDIT4, DDX21, DDX24, DDX47, DDX51, DGKA, DHX32, DIAPH1,
DLG5, DMWD, DNAH1, DNAJB1, DNAJC5, DNAJC9, DNM2, DPH1, DPP3, DPP7, DPP8, DSE, DTYMK, DUSP16, DUSP4, DVL1, E2F7, ECE1, EEF1AKMT4, EEF1D, EFCAB14, EFNB2, EHD4, EIF1AD, EIF2D,
EIF2S2, EIF4G1, ELAVL1, EMD, EOGT, EP300, EPAS1, ERAL1, ERBB2, ERBB3, ERGIC3, ERLIN2, ESRRA, ETNK1, EVI5L, EWSR1, EXOC6B, EYA2, EZR, FAM110C, FAM120A, FAM13A, FAM168B, FAM169A, FAM171A2,
FAM199X, FANCC, FARP1, FARP2, FARSA, FASN, FASTKD4, FAT1, FAT4, FBN1, FBXO28, FBXO33, FBXO42, FBXO7, FERMT2, FGD1, FHOD3, FKBP9, FLII, FLNA, FLNB, FLVCR1, FN1, FNDC3A, FOSL1,
FOXJ3, FOXK1, FOXK2, FOXRED1, FOXRED2, FST, FSTL1, FYRD1, FZD8, G3BP1, GAA, GALNT3, GANAB, GAPDH, GART, GBA1, GBP2, GCN1, GEN1, GGNBP2, GIGYF1, GIGYF2, GJA1, GLMP, GLO1,
GLT8D1, GNA12, GNAI1, GNAS, GNL3L, GNS, GOLGA3, GOLGA4, GOLGB1, GPATCH8, GPI, GPN1, GPR39, GPRC5A, GRAMD1B, GRB10, GSE1, GSK3B, GSR, GSTP1, GTF2I, GTF3C2, GUCD1, GUCY1A2, GYS1,
H2AZ1, H2BC7, H2BC8, HACD2, HAS3, HCFC1, HDAC11, HECTD1, HECTD4, HELZ, HEPHL1, HIF1A, HIF1AN, HIPK1, HIPK2, HIVEP2, HM13, HMG20B, HMGA1, HMGA2, HNRNPH1, HNRNPH3, HNRNPUL1, HPRT1, HR,
HSF1, HSP90AA1, HSPA8, HSPG2, HTRA2, HYAL2, IARS1, ICMT, IER2, IER3, IFI30, IFRD1, IFRD2, IGF1R, IGF2R, IL1B, ILDR1, INAVA, INCENP, INIP, INSIG2, INTS5, IPO4, IRF1, IRF9,
ITGA2, ITGB4, ITGB5, ITPA, ITPR3, ITPRID2, JAG2, JMJD1C, JPT2, JUNB, KANSL1, KAT6A, KAT6B, KCTD15, KDM1A, KDM2A, KIAA0930, KIF14, KIFBP, KLC2, KLF10, KLF13, KLF8, KLHL18, KLHL26,
KMT2C, KMT2D, KMT2E, LAMA3, LAMTOR1, LAS1L, LATS1, LCLAT1, LCP1, LDLR, LGALSL, LMBR1L, LNPEP, LOC112694756, LOC128125822, LONP1, LPIN2, LRFN4, LRP1, LRP10, LRP5, LRP6, LSR, LTBR, LUC7L3,
LYPD1, LYPD3, MACF1, MADD, MAP2K3, MAP2K7, MAP4, MAPK1IP1L, MARK2, MAT2A, MATR3, MAX, MAZ, MBNL1, MCM4, MDH2, MED13, MED13L, MED14, MEF2D, MET, METTL6, MGA, MIDN, MIER1,
MIGA1, MLEC, MLXIP, MMP14, MNMIP1, MNT, MOSPD2, MPRIP, MPV17, MRPL4, MRPL42, MRPL58, MRPS35, MSH6, MSL1, MT-CO1, MT-CO3, MT-ND3, MTF1, MTMR2, MUC5B, MXD1, MXD4, MYBL2, MYCBP2,
MYD88, MYH14, MYH9, MYLIP, MYT1L, NAP1L4, NAV3, NCAPD2, NCKIPSD, NCOA3, NCOA6, NCOR2, NDST1, NDUFA9, NDUFB11, NDUFS8, NECAB1, NEDD1, NES, NFE2L2, NHLRC2, NHSL2, NHSL3, NIBAN2, NOC2L,
NOC3L, NONO, NOP56, NOP9, NOTCH2, NPEPPS, NPLOC4, NRIP1, NRP1, NSD1, NSF, NT5DC2, NUCLEOLIN, NUMA1, NUP153, NUP160, NUP210, NUP37, NUP43, NUP58, NUP62, NUTF2, OAS3, OBSCN, OGT,
OSBPL10, OSMR, OTUD5, OXA1L, P4HB, PABPC1, PAFAH1B2, PAICS, PARP1, PARP9, PATL1, PCDHGB6, PCGF1, PCNX3, PDCD11, PDCD6IP, PDK3, PDS5A, PEA15, PEAR1, PEG10, PFKM, PFKP, PFN1, PGAP6,
PGK1, PGRMC1, PHC3, PHETA1, PHF1, PHLDB2, PIK3C3, PIKFYVE, PIN1, PIP5K1A, PITHD1, PKM, PKN2, PKP3, PKP4, PLAG1, PLAGL2, PLBD2, PLCB3, PLD6, PLEC, PLEKHA6, PLEKHB2, PLEKHG5, PLK4,
PLOD3, PLPPR2, PLTP, PLXND1, PNPLA2, PNPLA6, POFUT1, POGZ, POLDIP2, POLR3D, POMGNT2, POU2F1, PPAN-P2RY11, PPARD, PPFIA3, PPFIBP1, PPM1B, PPP1R10, PPP1R13B, PPP2CA, PPP2R1A, PPP3R1, PPP6R1, PRC1, PRDM15,
PREPL, PRICKLE1, PRKAR1A, PRKD3, PRKDC, PRMT2IP, PRNP, PROCR, PRPF19, PRPF8, PRRC2A, PRRC2B, PSAP, PSMC2, PSMD1, PSMD3, PTDSS1, PTGFRN, PTK2, PTPN14, PTPN4, PTPRZ1, PUM2, PXDN, PXN,
QARS1, QSER1, RAB11A, RAB11FIP5, RAB12, RAB1A, RAB1B, RAB34, RAB35, RAB5B, RAB6A, RABGAP1, RAD21, RAD54L2, RAD9A, RAI1, RANBP10, RAP1GAP2, RAPGEF1, RAVER1, RBBP7, RBFOX2, RBM25, RBM4, RBPJ,
RBSN, RC3H2, RDH11, RELA, RELL1, RERE, RGS19, RHOF, RIN2, RIPOR1, RNASEH2B, RNF139, RNF14, RNF2, RNF31, RNPEPL1, RPAP1, RPL18A, RPL36, RPL37A, RPL8, RPN2, RPS23, RPS6KA4, RRM2,
RRM2B, RRP36, RSL1D1, RTCB, RTKN, RTN4, RTRAF, RXRA, S100A16, SACK1F, SACS, SAMD4B, SAP18, SAR1B, SBNO2, SC5D, SCAF1, SCAP, SCP2, SCRIB, SDC4, SEC23IP, SEC24C, SEC61A1, SEC61G,
SEC62, SELENOF, SEMA4C, SEMA7A, SEPTIN2, SERBP1, SERF2, SERINC3, SESN2, SETD1B, SETD5, SF3B3, SFN, SFPQ, SH2B3, SHC1, SHISA5, SHOC2, SIM2, SINHCAF, SIPA1L1, SIPA1L2, SKA3, SLAIN2, SLC10A3,
SLC12A7, SLC20A2, SLC25A1, SLC25A24, SLC25A28, SLC25A39, SLC30A1, SLC35F6, SLC37A3, SLC39A10, SLC39A14, SLC41A3, SLC44A1, SLC44A2, SLC52A2, SLC71A1, SLC7A1, SLCO4A1, SMAP1, SMARCD1, SMG1, SMG5, SMG6, SMPD4, SMYD5,
SNAI1, SNIP1, SNPH, SNRNP200, SNTB2, SOCS5, SORBS3, SOX11, SP1, SPATA2, SPATS2L, SPEN, SPOP, SPRED1, SPTBN1, SPTBN2, SPTLC1, SQSTM1, SRCAP, SREBF2, SRF, SRP72, SRPRA, SSR3, ST3GAL1,
ST3GAL5, STIP1, STK35, STK4, STMP1, STX11, STX1A, SUPT20H, SUSD6, SUZ12, SYNE2, TAF6, TAF8, TALDO1, TARS1, TBC1D14, TBC1D16, TBC1D4, TCAIM, TCERG1, TCF20, TCIRG1, TCOF1, TCTN2, TCTN3,
TEAD1, TEAD2, TENT4A, TES, TET3, TEX261, TGFB2, TGM2, TGOLN2, THBS1, TICAM1, TIMM44, TIMP2, TIPIN, TLN1, TM4SF1, TMBIM6, TMCC1, TMEM129, TMEM134, TMEM140, TMEM161A, TMEM219, TMEM267, TMEM64,
TNFRSF12A, TNPO3, TNRC6A, TOB1, TOB2, TOMM40, TOR4A, TP53I11, TP53RK, TPD52, TPD52L2, TPGS2, TPRN, TRAF4, TRAP1, TRAPPC10, TRAPPC5, TRERF1, TRIM25, TRIM71, TRIP12, TRIP6, TRMT1, TRRAP, TSC22D1,
TSKU, TSPAN15, TSPYL1, TTC7B, TTLL12, TTLL4, TTYH3, TUBA1C, TXNIP, U2AF2, UBAP2, UBAP2L, UBE2D3, UBE2K, UBE2O, UBE2S, UBE2V2, UBE2Z, UBN2, UBR3, UBR4, UCK2, UHMK1, ULK1, UNC13D,
UNKL, URB1, URB2, USHBP1, USO1, USP1, USP16, USP22, USP24, USP34, USP37, USP46, USP5, VAMP3, VAPB, VARS2, VASP, VCAN, VCL, VEZT, VIRMA, VPS13C, VPS35, VTA1, WASHC5,
WDFY1, WDFY3, WDR3, WDR45B, WDR47, WDR6, WFS1, WRAP73, WWTR1, XIRP1, XKR8, XPO4, XPO5, XRCC2, XRCC3, XYLT2, YEATS2, YLPM1, YOD1, YTHDF2, YWHAB, YWHAQ, YWHAZ, ZBTB47, ZC3H12C,
ZC3HAV1, ZDBF2, ZDHHC3, ZDHHC9, ZFAND3, ZFC3H1, ZFHX3, ZFHX4, ZFP91, ZFYVE26, ZHX1, ZMIZ2, ZMYM3, ZNF12, ZNF142, ZNF146, ZNF365, ZNF518A, ZNF609, ZNF623, ZNF644, ZNF687, ZNF714, ZNF777, ZNF800,
ZNF865, ZNFX1, ZNHIT1, ZSWIM8, ZYX
